Transcription factor: MAF (MAF bZIP transcription factor)
Species: Homo sapiens
Database: ChEA3 tissue library, circulatory
Content: genes co-expressed with the factor in samples of this tissue

Co-expressed genes (300):
MPEG1, SELENOP, GPR34, NCKAP1L, GRK3, SIGLEC1, MYO1F, SPN, C1QC, CSF1R, ARHGAP15, SLCO2B1, N4BP2L1, REL, FGD2, CD84, FAM13C, ALG13, SYK, AVPR1A, IKZF3, IL10RA, SRGAP3, DOCK8, HELB,
ZEB2, RP11-33B1.1, CD163, GATM, RP11-153M7.3, GPR82, ZBTB25, SLFN12L, TC2N, PLXNC1, SGK3, DLEU1, MS4A7, CLEC4E, PHC3, NPL, C4orf36, ACSM2B, ZNF37BP, LRRC25, DAPP1, ARL17B, ZNF506, C1QB, ANKRD10,
STK3, VSIG4, SIDT1, CD302, ADGRE2, KLF8, NAIP, AC073333.1, INO80D, LCP1, EBF1, SCIMP, GPR155, ATP8B4, CD200R1, APOL6, IL16, CLEC7A, MARCHF1, CCDC102B, TEX35, RORA, C5AR2, ANKRD36BP2, TSHZ2,
LHFPL5, N4BP2L2, WHAMMP3, P2RY14, ZBTB20, CCDC7, ZNF793, SFT2D2, SHOC1, CREBRF, CD209, CR1, CATSPER2, TMEM236, RNF125, DDHD1, HLA-DQA1, CSF3R, SERINC5, NWD1, ZNF675, POU5F2, GABPB2, BCL2, PDE6A,
CCDC88B, TUT4, RP11-226E21.4, PCDHA4, CD38, FCGR2B, GLB1L3, CYSLTR1, ZBTB44, INTS6, FOXO3, ADGRG2, KLRD1, SSBP2, NKTR, GRAMD4P3, ASPA, WDFY2, SLA, SERPINA10, RGS18, IL15, AC009060.1, ITK, SLC71A3P,
ARID1B, LY9, EYS, SPINK9, HTN1, RP11-231N9.1, RP11-1023L17.1, PAG1, RP11-386I23.1, PGBD2, GNAL, C2orf92, PRRG4, ATXN3, CYP7B1, ACAP1, ITIH5, ZDHHC15, ZNF383, SPATA6L, RBM39, LSP1, RP11-497H16.7, MBNL3, ZNF519,
PDE3B, PGM5P2, HLA-L, LILRB4, NOTCH2NLA, DELEC1, CD226, RPAP2, CCDC200, ZBTB37, MGAT4C, PARP15, SLC27A5, C2orf81, SETDB2, FMN1, ZC3H11D, FCGR2C, USP15, TRAPPC3L, TTC39B, OPRM1, NIBAN3, RNASE6, BLOC1S6,
ZNF736, VASH2, GCSAML, SMCHD1, FAM221A, TMEM45A, MTO1, CA5B, CCDC30, FYB1, KPNA5, TBC1D8B, NPIPB4, DIP2C-AS1, SAG, CCR1, EPPIN, KDM7A, TATDN1P1, KCNJ13, LYST, ZNF439, C9orf72, COL28A1, GOLGA2P5,
DSC2, PIK3AP1, EIF4E3, RBPJ, PLXDC1, CDKL5, CD36, FMO2, KANSL1, IKZF2, PTEN, MBD5, ZNF90P1, REV3L, AP3B2, ODF2L, MPV17L, HTN3, AGO3, C21orf91, TERF1, LILRB5, RPS20P22, LILRB2, CYP46A1,
ANKRD44, HAVCR2, SLC30A2, C3orf62, FAM241A, CYB5R4, RBMS1, MAB21L3, SPRY1, RP3-415N12.1, LILRB1, RLIMP1, ATXN7, JAK3, KIF6, KYNU, SLC35E3, GNRHR2, KRABD5, TMOD2, OR7D2, RPS6KA5, NHLRC3, CMKLR1, TMC2,
LRRC37BP1, ITGAL, RP11-749H20.3, RP11-288K12.1, AP002962.1, OMG, NPAP1, RCSD1, SORL1, AOAH, SCAF11, FTO, SLC28A2, AP000769.1, CYTH4, PARP8, PATL2, ZNF708, CFAP92, CYBB, RGMA, HSPA7, TEX9, FCGR2A, DCLK1,
EFCAB3, GLUL, ZFP36L2, TRIM52, NOPCHAP1, SPATA6, SLC1A3, GALR1, CD53, IQGAP2, NXNL2, SLC11A1, SFMBT2, ZNF891, ZNF546, EMB, CLMN, BBIP1, DENND1B, ZFP14, PAPOLG, APBB1IP, B4GALNT2, KCNV1, WIPF1
